Organism: Drosophila melanogaster
Source: Alliance of Genome Resources curated wild-type expression

Genes expressed here (1):
- odd (odd skipped): (prepupal stage P3, in situ reporter) PMID:23749685; (adult stage, in situ reporter) PMID:23749685; 23 more

Structure: adult odd neuron of the lobula plate
Neuron of the adult brain that arborizes in the ventrolateral protocerebrum, wedge and lobula plate, forming pre- and postsynaptic terminals in the latter. The morphology of these neurons is varied regarding the hemisphere (ipsi- or contralateral) they arborize in. It expresses odd skipped (FBgn0002985). There are 3 of these neurons.
Identifier: FBbt:00111630
Synonyms: adult Odd neuron of the lobula plate
Parent terms: is a adult interneuron; part of adult brain
